microRNA set: RPL23A
Species: Homo sapiens
Database: miEAA, miRTarBase mature

microRNAs (40):
- hsa-miR-190a-3p
- hsa-miR-526b-5p
- hsa-miR-5004-5p
- hsa-miR-3166
- hsa-miR-5011-5p
- hsa-miR-892c-5p
- hsa-miR-8076
- hsa-miR-4520-2-3p
- hsa-miR-6818-5p
- hsa-miR-6129
- hsa-miR-6782-5p
- hsa-miR-6133
- hsa-miR-6074
- hsa-miR-6828-5p
- hsa-miR-4455
- hsa-miR-6875-5p
- hsa-miR-671-5p
- hsa-miR-6772-5p
- hsa-miR-3936
- hsa-miR-6834-5p
- hsa-miR-769-3p
- hsa-miR-609
- hsa-miR-1277-5p
- hsa-miR-877-5p
- hsa-miR-506-5p
- hsa-miR-4316
- hsa-miR-6127
- hsa-miR-6809-5p
- hsa-miR-9500
- hsa-miR-3650
- hsa-miR-4520-3p
- hsa-miR-4751
- hsa-miR-4698
- hsa-miR-423-5p
- hsa-miR-4510
- hsa-miR-3126-5p
- hsa-miR-1224-5p
- hsa-miR-411-5p
- hsa-miR-193b-3p
- hsa-miR-6130
